Relations of Homo sapiens PSMC1 in curated interaction databases, through Pathway Commons

PSMC1 interacts with ABRAXAS2 (IntAct) [PMID 19214193]; ACACA (BioGRID) [PMID 35831314]; ADRM1 (IntAct/BioGRID/HPRD) [PMID 16990800, 22863883, 24811749, 26186194, 26344197, 26496610 and 4 more]; AIM2 (IntAct/BioGRID) [PMID 25665578]; AKIRIN2 (BioGRID) [PMID 34711951]; AKR7A2 (BioGRID) [PMID 26344197]; ALDH1L1 (BioGRID) [PMID 29979702]; AMBRA1 (BioGRID) [PMID 25499913]; APP (BioGRID) [PMID 21832049]; AR (BioGRID) [PMID 32814769]; ATG4C (IntAct/BioGRID) [PMID 20562859]; ATG5 (IntAct) [PMID 17353931]; ATP1A1 (BioGRID) [PMID 35681168]; ATP6V1D (IntAct/BioGRID) [PMID 26496610]; ATXN3 (BioGRID) [PMID 30455355]; ATXN7 (BioGRID/HPRD) [PMID 11734547]; BABAM1 (IntAct) [PMID 19214193]; BAG1 (IntAct/BioGRID) [PMID 26186194, 26496610, 28514442, 33961781]; BAG3 (BioGRID) [PMID 23824909]; BAP1 (BioGRID) [PMID 35446349]; BIRC3 (BioGRID) [PMID 30948266]; BRCA1 (BioGRID) [PMID 26831064]; BRD4 (BioGRID) [PMID 35987950]; BRF1 (BioGRID) [PMID 30413534]; BTF3 (BioGRID) [PMID 33644029].
PSMC1 interacts with C11orf52 (BioGRID) [PMID 34079125]; C9orf78 (BioGRID) [PMID 35241646]; CAD (BioGRID) [PMID 35831314]; CBL (IntAct/BioGRID) [PMID 26496610]; CCAR2 (BioGRID) [PMID 26344197, 35831314]; CCDC74A (BioGRID) [PMID 33961781]; CCDC74B (IntAct/BioGRID) [PMID 26186194, 28514442, 33961781]; CCDC8 (BioGRID) [PMID 24711643]; CCDC85B (IntAct/BioGRID/HPRD) [PMID 16189514]; CCDC92 (IntAct/BioGRID) [PMID 26186194, 28514442, 33961781]; CCND2 (BioGRID) [PMID 27371349]; CCND3 (BioGRID) [PMID 30217970]; CCNF (BioGRID) [PMID 33729478, 36114006]; CDC5L (IntAct/BioGRID) [PMID 20467437]; CDKN3 (BioGRID) [PMID 28675297]; CEP83 (IntAct/BioGRID) [PMID 26496610]; CEPT1 (IntAct/BioGRID) [PMID 26496610]; CFTR (IntAct) [PMID 29924966, 31324722, 36012204]; CHMP5 (BioGRID) [PMID 35831314]; CNOT7 (BioGRID) [PMID 30217970]; COPS2 (IntAct/BioGRID) [PMID 19214193, 19535905]; COPS3 (IntAct) [PMID 19214193]; COPS4 (IntAct) [PMID 19214193]; COPS5 (IntAct) [PMID 19214193]; COPS6 (IntAct) [PMID 19214193].
PSMC1 interacts with COPS7A (IntAct) [PMID 19214193]; COPS8 (IntAct) [PMID 19214193]; CRK (IntAct/BioGRID) [PMID 25814554]; CRY1 (BioGRID) [PMID 25756610]; CUL3 (IntAct/BioGRID) [PMID 21145461, 26949739, 35563538]; CXADR (BioGRID) [PMID 34079125]; CYLD (BioGRID) [PMID 27591049]; DCLRE1B (HPRD) [PMID 16990800]; DCTN2 (BioGRID) [PMID 26344197]; DDB1 (IntAct) [PMID 19214193]; DDI1 (BioGRID) [PMID 27114451]; DDI2 (BioGRID) [PMID 27114451]; DDRGK1 (BioGRID) [PMID 32807901]; DESI1 (BioGRID) [PMID 29666234]; DHFR2 (BioGRID) [PMID 34079125]; DHRS9 (HPRD) [PMID 14743216, 16990800]; DHX15 (BioGRID) [PMID 35831314]; DIABLO (BioGRID) [PMID 35831314]; DIRAS3 (BioGRID) [PMID 34079125]; DLD (IntAct/BioGRID) [PMID 29128334]; DLST (IntAct/BioGRID) [PMID 29128334]; DNM1L (IntAct/BioGRID) [PMID 29128334]; DPY30 (BioGRID) [PMID 26344197]; DSCR9 (IntAct) [PMID 35914814]; DUSP6 (IntAct/BioGRID) [PMID 31980649].
PSMC1 interacts with DYNC1I2 (BioGRID) [PMID 35831314]; ECPAS (IntAct/BioGRID) [PMID 24811749, 35271311]; EEF1D (IntAct) [PMID 20195357]; EFTUD2 (BioGRID) [PMID 28515276]; EGLN3 (BioGRID) [PMID 26972000]; EIF4E (BioGRID) [PMID 35831314]; EIF4G1 (BioGRID) [PMID 35831314]; ELOC (HPRD) [PMID 16990800]; ELP1 (BioGRID) [PMID 35831314]; ESR1 (IntAct/BioGRID) [PMID 25604459, 31527615]; ESR2 (IntAct) [PMID 25604459]; EZH2 (BioGRID) [PMID 36517590]; FAF1 (BioGRID) [PMID 28443643]; FANCD2 (BioGRID) [PMID 31180492]; FBXO25 (BioGRID) [PMID 20473970]; FBXO43 (BioGRID) [PMID 34645483]; FBXO6 (BioGRID) [PMID 22268729]; FBXO7 (BioGRID) [PMID 27503909]; FGF11 (BioGRID) [PMID 28027390]; FKBP8 (BioGRID) [PMID 17573772, 19546213]; FTSJ1 (IntAct) [PMID 17353931]; FZR1 (BioGRID) [PMID 33306668]; GAPVD1 (BioGRID) [PMID 35831314]; GOLGA4 (BioGRID) [PMID 35831314]; GOPC (BioGRID) [PMID 35831314].
PSMC1 interacts with GRK5 (BioGRID) [PMID 22952844]; GSK3B (BioGRID) [PMID 30711629]; HAPSTR1 (BioGRID) [PMID 35776542]; HDAC1 (BioGRID) [PMID 35831314]; HDAC2 (BioGRID) [PMID 35831314]; HDAC6 (BioGRID) [PMID 35676659]; HERC2 (IntAct/BioGRID) [PMID 26496610]; HEXIM1 (BioGRID) [PMID 29845934]; HLA-B (IntAct) [PMID 17353931]; HOOK1 (BioGRID) [PMID 28718761]; HSD17B10 (IntAct/BioGRID) [PMID 29128334]; HSPA5 (BioGRID) [PMID 35831314, 36042349]; HSPA8 (BioGRID) [PMID 32687490]; HSPA9 (BioGRID) [PMID 35831314]; HSPB1 (IntAct/BioGRID) [PMID 25277244]; HSPH1 (BioGRID) [PMID 35831314]; HTRA4 (IntAct/BioGRID) [PMID 31470122]; HUWE1 (IntAct/BioGRID) [PMID 19214193, 25147182]; ISG15 (BioGRID) [PMID 34599178]; JMJD1C (IntAct/BioGRID) [PMID 23455924]; JMJD6 (IntAct/BioGRID) [PMID 23455924]; JUN (IntAct) [PMID 25609649]; KATNIP (IntAct) [PMID 26714646]; KCMF1 (BioGRID) [PMID 22863883]; KCNK3 (IntAct) [PMID 36012204].
PSMC1 interacts with KCNQ1 (HPRD) [PMID 14743216]; KDM1A (IntAct/BioGRID) [PMID 23455924]; KDM6B (BioGRID) [PMID 30224337]; KHDRBS1 (BioGRID) [PMID 35831314]; KIF23 (BioGRID) [PMID 31586073]; KLC1 (BioGRID) [PMID 35831314]; KLF16 (IntAct/BioGRID) [PMID 35140242]; KLF8 (IntAct/BioGRID) [PMID 35140242]; KRAS (BioGRID) [PMID 34079125]; L3MBTL1 (IntAct/BioGRID) [PMID 27705803]; L3MBTL4 (IntAct/BioGRID) [PMID 27705803]; LAMTOR1 (BioGRID) [PMID 34079125]; LARP7 (BioGRID) [PMID 29845934]; LIMA1 (BioGRID) [PMID 35831314]; LINC01554 (BioGRID) [PMID 30809309]; LMBR1L (BioGRID) [PMID 31073040]; LNX1 (IntAct/BioGRID) [PMID 32296183]; LRPPRC (BioGRID) [PMID 35831314]; MAF (BioGRID) [PMID 32842143]; MAGEA2 (IntAct/BioGRID) [PMID 32296183]; MAGEA2B (IntAct/BioGRID) [PMID 32296183]; MAGEA3 (BioGRID) [PMID 31267705]; MAP1B (BioGRID) [PMID 35777956]; MAP3K5 (BioGRID) [PMID 20843792]; MAPK6 (IntAct/BioGRID) [PMID 26972000].
PSMC1 interacts with MAPT (IntAct) [PMID 26269332, 32812023, 35063084]; MARCHF5 (BioGRID) [PMID 34964862]; MDM2 (BioGRID) [PMID 20479273]; MECOM (BioGRID) [PMID 30462309]; MEOX2 (IntAct/BioGRID) [PMID 25416956]; MEPCE (BioGRID) [PMID 29845934]; METTL14 (BioGRID) [PMID 36597993]; METTL3 (IntAct/BioGRID) [PMID 29507755]; MFN2 (BioGRID) [PMID 32877691]; MID1 (BioGRID) [PMID 26748699]; MIDN (IntAct/BioGRID) [PMID 26496610, 33961781]; MIF4GD (IntAct/BioGRID) [PMID 26496610]; MOB3C (BioGRID) [PMID 37536630]; MORF4L1 (BioGRID) [PMID 30217970]; MRPS16 (BioGRID) [PMID 22939629, 26344197]; MSH6 (HPRD) [PMID 16990800]; MTCH1 (BioGRID) [PMID 26344197]; MYC (IntAct/BioGRID) [PMID 17314511, 21150319, 29467282, 35013218, 36708875]; MYCN (BioGRID) [PMID 35013218]; MYH9 (BioGRID) [PMID 35831314]; MYLK2 (IntAct/BioGRID) [PMID 31980649]; NAP1L1 (HPRD) [PMID 16990800]; NBR1 (BioGRID) [PMID 33545068]; NCAPD2 (BioGRID) [PMID 35831314]; NCAPD3 (IntAct) [PMID 29028794].
PSMC1 interacts with NCOA4 (IntAct/BioGRID) [PMID 26496610]; NEURL4 (IntAct/BioGRID) [PMID 26496610]; NINL (BioGRID) [PMID 26485645]; NISCH (BioGRID) [PMID 33961781]; NOS2 (BioGRID) [PMID 23438482]; NR2C2 (BioGRID) [PMID 30463901]; NR4A1 (BioGRID) [PMID 33087562]; NSFL1C (BioGRID) [PMID 26344197]; NTRK1 (BioGRID) [PMID 25921289]; OGT (BioGRID) [PMID 32994395]; P2RY6 (IntAct/BioGRID) [PMID 30833792]; PAAF1 (IntAct/BioGRID/HPRD) [PMID 15831487, 17353931, 19214193, 26496610, 33961781, 35831314]; PAK4 (IntAct) [PMID 29100370]; PAX4 (BioGRID) [PMID 32296183]; PCK1 (BioGRID) [PMID 21726808]; PDCD4 (BioGRID) [PMID 26344197, 35831314]; PELO (HPRD) [PMID 16990800]; PIAS3 (IntAct/BioGRID) [PMID 21900206]; PIPSL (BioGRID) [PMID 33961781]; PLEKHA4 (BioGRID) [PMID 31091453]; PLEKHO1 (IntAct) [PMID 23032291]; PMS1 (BioGRID) [PMID 17148452]; PMS2 (BioGRID) [PMID 17148452]; POGZ (BioGRID) [PMID 35831314]; POLA2 (BioGRID) [PMID 35831314].
PSMC1 interacts with POLR2C (BioGRID) [PMID 34079125]; POMK (IntAct/BioGRID) [PMID 32707033]; PPARG (BioGRID) [PMID 30699358]; PPP1CB (BioGRID) [PMID 35831314]; PPP2CB (BioGRID) [PMID 35831314]; PPP2R1A (BioGRID) [PMID 35831314]; PPP2R2A (BioGRID) [PMID 35831314]; PRIM1 (BioGRID) [PMID 35831314]; PRKN (BioGRID) [PMID 23503661, 25666615, 35256949, 35509820]; PRNP (BioGRID) [PMID 36543142]; PSMA1 (IntAct/BioGRID) [PMID 19490896, 22939629, 26344197, 27342858, 29636472, 30479383 and 2 more]; PSMA2 (IntAct/BioGRID/HPRD) [PMID 15837734, 16990800, 19193609, 23212908, 24121268, 26344197 and 5 more]; PSMA3 (IntAct/BioGRID/HPRD) [PMID 15837734, 16990800, 22939629, 26344197, 27342858, 29636472 and 2 more]; PSMA4 (IntAct/BioGRID) [PMID 22939629, 26344197, 27342858, 28292943, 29636472, 30479383 and 2 more]; PSMA5 (IntAct/BioGRID/HPRD) [PMID 16990800, 22939629, 26344197, 27342858, 29636472, 30479383 and 2 more]; PSMA6 (IntAct/BioGRID/HPRD) [PMID 16045761, 16990800, 22939629, 26344197, 27342858, 29636472 and 3 more]; PSMA7 (IntAct/BioGRID/HPRD) [PMID 11361004, 16990800, 19214193, 22939629, 26344197, 27342858 and 4 more]; PSMA8 (BioGRID) [PMID 22939629, 26344197]; PSMB1 (IntAct/BioGRID/HPRD) [PMID 16990800, 22939629, 26344197, 27342858, 29636472, 30479383 and 2 more]; PSMB2 (IntAct/BioGRID) [PMID 22939629, 26344197, 27342858, 29636472, 30479383, 35271311 and 1 more]; PSMB3 (IntAct/BioGRID) [PMID 22939629, 26344197, 27342858, 28514442, 29636472, 30479383 and 3 more]; PSMB4 (IntAct/BioGRID) [PMID 26344197, 27342858, 29636472, 30479383, 35271311, 35831314]; PSMB5 (IntAct/BioGRID/HPRD) [PMID 14743216, 21628461, 22939629, 26344197, 27342858, 29636472 and 3 more]; PSMB6 (IntAct/BioGRID) [PMID 22939629, 26344197, 27342858, 29636472, 30479383, 35271311 and 1 more]; PSMB7 (IntAct/BioGRID/HPRD) [PMID 16990800, 22939629, 26344197, 27342858, 29636472, 30479383 and 2 more].
PSMC1 interacts with PSMB8 (BioGRID) [PMID 22939629, 26344197, 35831314]; PSMB9 (IntAct/BioGRID) [PMID 26344197, 28514442, 33961781]; PSMC2 (IntAct/BioGRID/HPRD) [PMID 10625621, 11361004, 14743216, 16990800, 19214193, 19490896 and 19 more]; PSMC3 (IntAct/BioGRID/HPRD) [PMID 14743216, 16990800, 19214193, 19490896, 21628461, 22275368 and 13 more]; PSMC4 (IntAct/BioGRID/HPRD) [PMID 16990800, 17353931, 19214193, 19490896, 20810900, 21628461 and 15 more]; PSMC5 (IntAct/BioGRID/HPRD) [PMID 11361004, 16990800, 19214193, 19490896, 21628461, 22275368 and 14 more]; PSMC6 (IntAct/BioGRID/HPRD) [PMID 16990800, 19490896, 22863883, 22939629, 23212908, 24811749 and 9 more]; PSMD1 (IntAct/BioGRID) [PMID 19214193, 19490896, 19589775, 22863883, 22939629, 26344197 and 8 more]; PSMD10 (IntAct/BioGRID) [PMID 17353931, 19214193, 19490896, 22939629, 26186194, 26344197 and 4 more]; PSMD11 (IntAct/BioGRID/HPRD) [PMID 16990800, 19214193, 22863883, 22939629, 24811749, 26344197 and 5 more]; PSMD12 (IntAct/BioGRID/HPRD) [PMID 14743216, 16990800, 19214193, 22863883, 22939629, 24811749 and 8 more]; PSMD13 (IntAct/BioGRID/HPRD) [PMID 14743216, 16990800, 17353931, 22863883, 22939629, 24811749 and 7 more]; PSMD14 (IntAct/BioGRID) [PMID 17323924, 19214193, 19615732, 22863883, 22939629, 24811749 and 9 more]; PSMD2 (IntAct/BioGRID/HPRD) [PMID 10625621, 16189514, 16990800, 19060904, 19214193, 19490896 and 14 more]; PSMD3 (IntAct/BioGRID) [PMID 19214193, 22863883, 22939629, 24811749, 26344197, 26496610 and 5 more]; PSMD4 (IntAct/BioGRID/HPRD) [PMID 16990800, 22863883, 22939629, 23209776, 23212908, 24121268 and 9 more]; PSMD5 (IntAct/BioGRID/HPRD) [PMID 10625621, 19214193, 19490896, 22939629, 25416956, 26344197 and 7 more]; PSMD6 (IntAct/BioGRID/HPRD) [PMID 14743216, 16990800, 17353931, 19214193, 22275368, 22939629 and 8 more]; PSMD7 (IntAct/BioGRID/HPRD) [PMID 6188845, 14743216, 19214193, 19490896, 19615732, 22863883 and 11 more]; PSMD8 (IntAct/BioGRID) [PMID 21628461, 22275368, 22863883, 22939629, 23212908, 24811749 and 5 more]; PSMD9 (BioGRID) [PMID 35831314]; PSME1 (BioGRID) [PMID 12419264, 35831314]; PSME2 (BioGRID) [PMID 22939629, 35831314]; PSME3 (IntAct) [PMID 24811749]; PSME4 (BioGRID) [PMID 35271311].
PSMC1 interacts with PSMF1 (BioGRID) [PMID 35271311]; PSMG1 (BioGRID) [PMID 35271311]; PTGER4 (IntAct/BioGRID) [PMID 28298427]; PTPN2 (IntAct/BioGRID) [PMID 26496610, 27880917, 28675297]; PURA (BioGRID) [PMID 35831314]; RAD21 (BioGRID) [PMID 22145905]; RAD23A (BioGRID/HPRD) [PMID 16990800, 19013454, 26344197]; RAD23B (BioGRID/HPRD) [PMID 16990800, 26344197, 27114451]; RBBP7 (BioGRID) [PMID 35831314]; RBM39 (BioGRID) [PMID 28302793]; RCL1 (HPRD) [PMID 16990800]; RECQL4 (BioGRID) [PMID 29229926]; RHOB (BioGRID) [PMID 34079125]; RIOK1 (BioGRID) [PMID 21081503]; RITA1 (BioGRID) [PMID 35701858]; RNF123 (BioGRID) [PMID 29676528]; RNF20 (IntAct) [PMID 19214193]; RNH1 (BioGRID) [PMID 35831314]; RPN1 (IntAct/BioGRID) [PMID 24811749, 26344197]; RPN2 (IntAct) [PMID 24811749]; RPS13 (BioGRID) [PMID 22863883]; RPS15A (BioGRID) [PMID 22863883]; RPS21 (BioGRID) [PMID 22863883]; RPS27A (BioGRID) [PMID 35271311]; RPS6KB2 (BioGRID) [PMID 25324306].
PSMC1 interacts with RPS8 (BioGRID) [PMID 22863883]; RUFY1 (BioGRID) [PMID 36282215]; RYBP (IntAct) [PMID 34316702]; SDHA (IntAct/BioGRID) [PMID 29128334]; SEM1 (IntAct/BioGRID) [PMID 15610744, 16239144, 18775730, 24811749, 30479383, 35271311]; SERF2 (HPRD) [PMID 14743216, 16990800]; SF3A1 (BioGRID) [PMID 22939629]; SFSWAP (BioGRID) [PMID 35831314]; SKA1 (IntAct/BioGRID) [PMID 26496610]; SLC16A11 (IntAct) [PMID 28666119]; SLC4A1AP (BioGRID) [PMID 35831314]; SMC2 (BioGRID) [PMID 35831314]; SMC4 (BioGRID) [PMID 35831314]; SNAI1 (BioGRID) [PMID 29331416]; SNAI2 (BioGRID) [PMID 23851495]; SNCA (IntAct) [PMID 32814053]; SNRNP200 (IntAct) [PMID 24811749]; SNW1 (IntAct/BioGRID) [PMID 20467437]; SNX12 (BioGRID) [PMID 22939629]; SOD1 (IntAct/BioGRID) [PMID 29128334, 32814053]; SPAG9 (BioGRID) [PMID 35831314]; SPRTN (BioGRID) [PMID 33567341]; SQSTM1 (BioGRID) [PMID 33545068]; SRRM2 (BioGRID) [PMID 16159877]; SRSF10 (BioGRID) [PMID 35831314].
PSMC1 interacts with STAU1 (BioGRID) [PMID 30948266]; STIP1 (BioGRID) [PMID 33239621]; STMN2 (BioGRID) [PMID 30217970]; SUMO2 (BioGRID) [PMID 32786267]; SUV39H1 (IntAct/BioGRID) [PMID 23455924]; SWSAP1 (IntAct) [PMID 31665741]; TENT5C (BioGRID) [PMID 32963011]; TGFBR2 (BioGRID) [PMID 28443643]; TGM2 (BioGRID) [PMID 35831314]; TGOLN2 (BioGRID) [PMID 35696571]; TIFAB (IntAct) [PMID 32101751]; TIPARP (BioGRID) [PMID 35439318]; TMEM31 (BioGRID) [PMID 33961781]; TNFRSF10D (IntAct) [PMID 17353931]; TNIK (IntAct) [PMID 17353931]; TNIP2 (BioGRID) [PMID 27609421]; TOP2A (BioGRID) [PMID 35271311]; TOPORS (BioGRID) [PMID 26872363]; TP53 (IntAct) [PMID 22653443]; TP53BP1 (IntAct/BioGRID) [PMID 29656893]; TRAF6 (IntAct/DIP/BioGRID/HPRD) [PMID 14743216, 17353931]; TRIM11 (BioGRID) [PMID 34767673]; TRIM28 (BioGRID) [PMID 29955894]; TRIM63 (IntAct) [PMID 31391242]; TRIM67 (BioGRID) [PMID 36215168].
PSMC1 interacts with TXNL1 (IntAct/BioGRID) [PMID 22863883, 26496610]; U2AF2 (BioGRID) [PMID 35831314]; UBA52 (BioGRID) [PMID 35271311]; UBASH3A (BioGRID) [PMID 31659016]; UBB (IntAct/BioGRID) [PMID 30479383, 35271311]; UBC (BioGRID) [PMID 16196087, 28190767, 33141564, 35271311]; UBE2M (BioGRID) [PMID 28581483]; UBE2Q1 (BioGRID) [PMID 35831314]; UBE3A (IntAct/BioGRID) [PMID 22645313, 26496610, 29426014, 29511261, 30257870]; UBLCP1 (IntAct/BioGRID) [PMID 27880917, 28539385]; UBQLN1 (BioGRID) [PMID 27114451]; UBQLN2 (IntAct/BioGRID) [PMID 24811749, 25666615, 27114451, 30442662]; UBQLN4 (BioGRID) [PMID 29666234]; UCHL5 (IntAct/BioGRID) [PMID 18922472, 19490896, 19615732, 22863883, 26186194, 26496610 and 3 more]; UGGT1 (BioGRID) [PMID 22939629]; UQCRC2 (BioGRID) [PMID 26344197]; USP14 (IntAct/BioGRID) [PMID 19615732, 26496610, 30425250, 31740976, 31901637]; USP44 (BioGRID) [PMID 27880911]; USP9Y (IntAct) [PMID 19214193]; VCP (IntAct/BioGRID/HPRD) [PMID 9452483, 32814053, 35831314]; VHL (BioGRID) [PMID 35205757]; VIRMA (BioGRID) [PMID 29395067, 29507755]; VPS13D (BioGRID) [PMID 26344197]; VPS33A (BioGRID) [PMID 29778605]; VTA1 (BioGRID) [PMID 35831314].
PSMC1 interacts with WDHD1 (BioGRID) [PMID 35831314]; WDR6 (BioGRID) [PMID 35831314]; WWOX (BioGRID) [PMID 30619736]; XRN1 (IntAct/BioGRID) [PMID 26496610]; YWHAE (BioGRID) [PMID 26344197]; ZBTB8A (IntAct/BioGRID) [PMID 25416956]; ZFYVE21 (BioGRID) [PMID 20890123]; ZNF561 (IntAct/BioGRID) [PMID 26496610]; ZNF598 (BioGRID) [PMID 28685749]; ZNF638 (BioGRID) [PMID 35831314]; ZNF746 (BioGRID) [PMID 25315684]; ZRANB1 (BioGRID) [PMID 35944360].
PSMC1 is in a complex with ADRM1 (IntAct) [PMID 14681455, 19489727, 29636472]; PSMA1 (IntAct/CORUM) [PMID 11676531, 11812135, 14681455, 19489727, 29636472]; PSMA2 (IntAct/CORUM) [PMID 11676531, 11812135, 14681455, 19489727, 29636472]; PSMA3 (IntAct/CORUM) [PMID 11676531, 11812135, 14681455, 19489727, 29636472]; PSMA4 (IntAct/CORUM) [PMID 11676531, 11812135, 14681455, 19489727, 29636472]; PSMA5 (IntAct/CORUM) [PMID 11676531, 11812135, 14681455, 19489727, 29636472]; PSMA6 (IntAct/CORUM) [PMID 11676531, 11812135, 14681455, 19489727, 29636472]; PSMA7 (IntAct/CORUM) [PMID 11676531, 11812135, 14681455, 19489727, 29636472]; PSMB1 (IntAct/CORUM) [PMID 11676531, 11812135, 14681455, 19489727, 29636472]; PSMB2 (IntAct/CORUM) [PMID 11676531, 11812135, 14681455, 19489727, 29636472]; PSMB3 (IntAct/CORUM) [PMID 11676531, 11812135, 14681455, 19489727, 29636472]; PSMB4 (IntAct/CORUM) [PMID 11676531, 11812135, 14681455, 19489727, 29636472]; PSMB5 (IntAct/CORUM) [PMID 11676531, 11812135, 14681455, 19489727, 29636472]; PSMB6 (IntAct/CORUM) [PMID 11676531, 11812135, 14681455, 19489727, 29636472]; PSMB7 (IntAct/CORUM) [PMID 11676531, 11812135, 14681455, 19489727, 29636472]; PSMC2 (IntAct/CORUM) [PMID 9148964, 11676531, 11812135, 14681455, 19489727, 29636472]; PSMC3 (IntAct/CORUM) [PMID 9148964, 11676531, 11812135, 14681455, 19489727, 29636472]; PSMC4 (IntAct/CORUM) [PMID 9148964, 11676531, 11812135, 14681455, 19489727, 29636472]; PSMC5 (IntAct/CORUM) [PMID 9148964, 11676531, 11812135, 14681455, 19489727, 29636472]; PSMC6 (IntAct/CORUM) [PMID 9148964, 11676531, 11812135, 14681455, 19489727, 29636472]; PSMD1 (IntAct/CORUM) [PMID 9148964, 11676531, 14681455, 19489727, 29636472]; PSMD10 (CORUM) [PMID 9148964, 11676531]; PSMD11 (IntAct/CORUM) [PMID 9148964, 11676531, 14681455, 19489727, 29636472]; PSMD12 (IntAct/CORUM) [PMID 9148964, 11676531, 14681455, 19489727, 29636472]; PSMD13 (IntAct/CORUM) [PMID 9148964, 11676531, 11812135, 14681455, 19489727, 29636472].
PSMC1 is in a complex with PSMD14 (IntAct/CORUM) [PMID 9148964, 11676531, 14681455, 19489727, 29636472]; PSMD2 (IntAct/CORUM) [PMID 9148964, 11676531, 14681455, 19489727, 29636472]; PSMD3 (IntAct/CORUM) [PMID 9148964, 11676531, 14681455, 19489727, 29636472]; PSMD4 (IntAct/CORUM) [PMID 9148964, 11676531, 11812135, 14681455, 19489727, 29636472]; PSMD5 (CORUM) [PMID 9148964, 11676531]; PSMD6 (IntAct/CORUM) [PMID 9148964, 11676531, 14681455, 19489727, 29636472]; PSMD7 (IntAct/CORUM) [PMID 9148964, 11676531, 14681455, 19489727, 29636472]; PSMD8 (IntAct/CORUM) [PMID 9148964, 11676531, 14681455, 19489727, 29636472]; PSMD9 (CORUM) [PMID 9148964, 11676531]; PSME1 (CORUM) [PMID 11676531]; PSME2 (CORUM) [PMID 11676531]; SEM1 (IntAct) [PMID 14681455, 19489727, 29636472].